Ambiguous genitalia, female
Homo sapiens, Human Phenotype Ontology gene annotations

Ambiguous genitalia in an individual with XX genetic gender.

Identifier: HP:0000061
Synonyms: Atypical appearance of female genitals
Parent terms: is a Abnormal female external genitalia morphology; is a Ambiguous genitalia

Genes with this phenotype in their diseases (9):
- DHCR24 (24-dehydrocholesterol reductase): desmosterolosis (OMIM:602398, 1/2)
- SRY (sex determining region Y): 45,X/46,XY mixed gonadal dysgenesis (ORPHA:1772, frequent)
- HSD3B2 (hydroxy-delta-5-steroid dehydrogenase, 3 beta- and steroid delta-isomerase 2): Congenital adrenal hyperplasia due to 3-beta-hydroxysteroid dehydrogenase deficiency (ORPHA:90791, frequent)
- TBX15 (T-box transcription factor 15): pelviscapular dysplasia (OMIM:260660)
- MKS1 (MKS transition zone complex subunit 1): Meckel syndrome, type 1 (OMIM:249000)
- WT1 (WT1 transcription factor): Denys-Drash syndrome (OMIM:194080)
- CYP19A1 (cytochrome P450 family 19 subfamily A member 1): Aromatase deficiency (ORPHA:91, very frequent)
- CYP11B1 (cytochrome P450 family 11 subfamily B member 1): congenital adrenal hyperplasia due to 11-beta-hydroxylase deficiency (OMIM:202010, 4/4); Congenital adrenal hyperplasia due to 11-beta-hydroxylase deficiency (ORPHA:90795, frequent)
- TNXB (tenascin XB): Ehlers-Danlos syndrome due to tenascin-X deficiency (OMIM:606408)
